negative regulation of cell adhesion involved in substrate-bound cell migration
Bos taurus, Gene Ontology annotations

The disassembly of adhesions at the front and rear of a migrating cell. At the leading edge, adhesion disassembly accompanies the formation of new protrusions; at the cell rear, it promotes tail retraction.

Identifier: GO:0006933
Synonyms: substrate-bound cell migration, cell release from substrate
Parent terms: is a negative regulation of cell adhesion; part of substrate-dependent cell migration
Aspect: biological process
Evidence codes: IEA electronic annotation; ISS sequence or structural similarity

Genes annotated directly (2):
- ITGB1BP1 (integrin subunit beta 1 binding protein 1): involved in, ISS
- PTPRC (protein tyrosine phosphatase receptor type C): involved in, IEA
